Term: LADD syndrome
Species: Homo sapiens
Database: DISEASES (Jensen lab), knowledge channel; confidence from 1 to 5
Description: A syndrome that is characterized by defects in the tear-producing lacrimal system, ear problems, dental abnormalities, and deformities of the fingers.
Identifier: DOID:0081370
Synonyms: lacrimo-auriculo-dento-digital (LADD) syndrome; lacrimoauriculodentodigital syndrome; LADD; Levy-Hollister syndrome
Parent terms: is a syndactyly; is a lacrimal apparatus disease; is a syndrome; is a Hearing Loss; is a Multiple Abnormalities; is a Tooth Abnormalities
Child terms with annotated genes: lacrimoauriculodentodigital syndrome 1 (3)

Genes annotated directly (3):
- FGF10 (fibroblast growth factor 10): confidence 5, MedlinePlus | confidence 4, UniProtKB-KW
- FGFR2 (fibroblast growth factor receptor 2): confidence 5, MedlinePlus | confidence 4, UniProtKB-KW
- FGFR3 (fibroblast growth factor receptor 3): confidence 5, MedlinePlus | confidence 4, UniProtKB-KW
